Transcription factor: Clock (clock circadian regulator) (part 3 of 3)
Species: Mus musculus
Database: UniBind robust binding sites
Method: ChIP-seq peaks with a well-placed motif match, within 1000 bases of a transcription start site; from most of the collection's experiments

Genes with a site, most supported first, continued:
ENSMUSG00000097232, Angpt1, ENSMUSG00000097805, Eif3e, Mtbp, Mrpl13, 9130401M01Rik, Ntaq1, Tmem65, Rnf139, Gm49356, ENSMUSG00000098308, 4933427E11Rik, Jrk, Puf60, BC024139, Mroh1, Fbxl6, Slc52a2, ENSMUSG00000116413, H1f0, Gm49544, Ddx17, ENSMUSG00000116125, Septin3,
Smdt1, ENSMUSG00000098867, ENSMUSG00000118516, ENSMUSG00000075517, Poldip3, Rnu12, Arhgap8, Gm20556, Brd1, Kif21a, Arid2, Gm34152, Gm49442, 4930578M01Rik, Tmbim6, Bcdin3d, Cers5, Atf1, Letmd1, ENSMUSG00000097827, ENSMUSG00000097093, Sp1, Crebbp, Pam16, Rogdi,
Ciita, Yars2, Ppm1f, 2610318N02Rik, Mir130b, Mir301b, Sdf2l1, Ccdc74a, Arvcf, Gm49601, Cdc45, Ufd1, 2510002D24Rik, Gm28539, Chrd, Senp2, Etv5, Kng1, C730014E05Rik, Bcl6, Gm37419, Mir28a, P3h2, Mb21d2, Opa1,
Gm49645, 1700119H24Rik, Gm49585, Tfg, Mir99ahg, Tiam1, Cfap298, ENSMUSG00000116607, Olig1, Ifnar2, Son, Gart, 1600002D24Rik, Mx2, Tmprss2, Rsph3b, Gm49719, Ermard, Dynlt2a1, Dynlt2a2, Chd1, Gm50433, Zfp948, Zfp40, Srrm2,
Abca3, Abca17, Eci1, E4f1, Hagh, Fahd1, Spsb3, Nubp2, Jmjd8, Rhbdl1, Zbtb9, Gm50253, ENSMUSG00000002250, Slc26a8, Pdxk-ps, Brd4, Gm26549, Prrc2a, Gm17705, Vars2, Mir1894, Trim15, Crisp2, Enpp5, Cdc5l,
B230354K17Rik, Ubr2, Nfya, Oard1, Kif6, Lrg1, Sema6b, Dpp9, Fem1a, Plin3, Uhrf1, Micos13, Slc25a23, Fer, A930002H24Rik, Gm9320, Fez2, Heatr5b, Gpatch11, Prkd3, Arhgef33, Gm10190, Kcng3, Epas1, ENSMUSG00000117414,
Msh6, Colec12, Trappc8, Rnf125, Lims2, Stard4, Reep5, Cystm1, Wdr55, Pcdhgc3, Dele1, 1700086O06Rik, Fgf1, Rbm27, Gm4013, ENSMUSG00000046487, Dmxl1, Gm27026, Snx24, Cep120, Gramd2b, Chsy3, Tcof1, Pcyox1l, Malt1,
Sec11c, Impa2, Tubb6, Psmg2, Cep76, Lipg, Atp5f1a, Haus1, Aip, Rce1, Rbm4, Ccs, Ccdc87, Dpp3, Peli3, Mus81, Ovol1, ENSMUSG00000117861, ENSMUSG00000098865, Snx15, Gpr137, Bad, Stip1, Zfta, Ubxn1,
Eml3, Rom1, Fen1, Tmem258, Gnaq, C730002L08Rik, Cemip2, Apba1, Kank1, Cdc37l1, Plgrkt, Minpp1, Gm54639, ENSMUSG00000114796, Pi4k2a, Zfyve27, Dnmbp, Chuk, Scd1, 4930414N06Rik, Gm6967, ENSMUSG00000118369, Gpam, Vti1a, Tcf7l2,
Casp7, Gm50440, Dennd10, Sec61a2, ENSMUSG00000085818, Rsu1, Gm13270, Trdmt1, Stam, Stamos, Etl4, Anapc2, Ssna1, Uap1l1, Bmyc, Slc2a6, Brd3, Dync2i2, Dolpp1, Uck1, Cdk9, Mir2861, Mir3960, Lrsam1, Rpl12,
Ralgps1, Mvb12b, Pbx3, Cntrl, Rab14, Dennd1a, ENSMUSG00000108210, Arpc5l, Cd302, Fign, Hoxd11, Nckap1, Zc3h15, Madd, Ddb2, Slc35c1, Cd82, Iftap, Commd9, Apip, Pdhx, Abtb2, Gm24644, Cd59a, Bdnf,
ENSMUSG00000096764, Rpusd2, Vps18, Ehd4, Ctdspl2, Eif3j1, ENSMUSG00000104603, Bloc1s6, Bloc1s6os, Sppl2a, Zfp661, Mrps26, 4930473A02Rik, Ddrgk1, Spef1, Cdc25b, Crls1, Gm14104, Gzf1, Rbck1, Trib3, 2310005A03Rik, Acss2, Gss, ENSMUSG00000085010,
Rbm39, Cnbd2, Scand1, Dsn1, Src, Mafb, Hnf4a, Gm14302, Gm20458, Gm14437, ENSMUSG00000087684, Adnp, Atp9a, Zbp1, Pmepa1, Pmepa1os, Rps21, Ythdf1, Polr3k, Tpd52, Pag1, Fabp5, Hps3, Mfn1, Ttc14,
Dnajc19, Dcun1d1, ENSMUSG00000085655, Anxa5, 1810062G17Rik, Mir7009, Gm38357, Exosc8, Alg5, P2ry1, ENSMUSG00000102564, Lekr1, ENSMUSG00000103641, Bche, Ppid, Tlr2, Mettl25b, Isg20l2, Sema4a, Clk2, ENSMUSG00000086389, Adar, S100a10, Snx27, Zfp687,
ENSMUSG00000085956, H4c14, Gm38227, Chd1l, Gm43075, Gm43189, Phgdh, Ptgfrn, Slc22a15, Nras, Gm43256, Gm24223, Csf1, Sypl2, ENSMUSG00000105961, Psma5, ENSMUSG00000085102, Wdr47, Agl, 4930455H04Rik, Snx7, Dpyd, Gm10652, Slc44a3, A530020G20Rik,
Abcd3, Dnttip2, Camk2d, Ank2, Tifa, Hadh, Papss1, Cxxc4, Manba, Nfkb1, Trmt10a, Mttp, 4930579F01Rik, 0610031O16Rik, Pdlim5, Selenof, Hs2st1, Ddah1, Adgrl2, Rab2a, Gm11837, Rars2, Orc3, C9orf72, ENSMUSG00000084828,
Kif24, Nudt2, Vcp, Tln1, Creb3, Rnf38, ENSMUSG00000086205, Tomm5, Ccdc180, Tbc1d2, Acnat2, Lpar1, Mup3, ENSMUSG00000085404, Prpf4, Cdc26, Cdkn2b, Dock7, Alg6, Jak1, Gm12718, Scp2, Cdkn2c, Trabd2b, ENSMUSG00000028700,
ENSMUSG00000028698, Urod, Hectd3, Ptprf, Foxj3, Frg2f1, Foxo6, Kcnq4, Lsm10, ENSMUSG00000087575, Bsdc1, Iqcc, Ccdc28b, Pum1, Med18, Arid1a, Dhdds, Ubxn11, Rsrp1, Syf2, Pnrc2, ENSMUSG00000066178, ENSMUSG00000101493, Rnf186, Ubr4,
Fam131c, ENSMUSG00000048406, Kazn, Gm22039, Miip, Fv1, Tardbp, Pgd, Gm16188, Rere, Vamp3, Mib2, Mxra8os, Gatad1, Cldn12, Orc5, 6030443J06Rik, ENSMUSG00000105987, Snhg26, Tyms, Tmem214, Khk, Slc30a3, Gm9924, Ppm1g,
Yes1, ENSMUSG00000107277, Pisd, Gm43184, Gm43183, Med28, 5033403H07Rik, Stim2, Ugdh, Apbb2, Fryl, Ociad2, Snora26, Dancr, Gm43416, Adamts3, Cox18, Ankrd17, Cxcl2, Btc, Rchy1, Nup54, Septin11, Gm43173, Cnot6l,
Antxr2, Gm42759, 1700016H13Rik, Gbp9, Gbp8, Gbp4, Gm32921, Btbd8, Gm43592, Dr1, Gm35315, Pus1, Srrd, Hps4, Ficd, Hspb8, Pebp1, Tbx3, Hectd4, Mapkapk5, Aldh2, Gm42879, Mlxip, Gm15747, Snrnp35,
Dhx37, Aacs, Chchd2, Kctd7, Mlxipl, Fzd9, Rhbdd2, Ufsp1, Mir8116, Gm43012, Zkscan1, 6330403L08Rik, Tmem184a, Wipi2, Bhlha15, Baiap2l1, Dmrt1i, Gm8458, Rpl21, Lnx2, ENSMUSG00000106899, B3glct, Gm20619, Tmem168, Tspan12,
Gm30270, Pot1a, Tspan33, Slc35b4, Bpgm, Gm13860, Tmem140, Trim24, D630045J12Rik, Gm23010, Braf, Dennd11, Epha1, Ezh2, Lrrc61, Osbpl3, Cycs, 5430402O13Rik, Snx10, Nod1, Avl9, Herc3, Gprin3, Gm25260, Serbp1,
Gm20536, ENSMUSG00000072999, Aup1, Htra2, ENSMUSG00000079511, Ccdc142, Mob1a, Gm44127, Sfxn5, Tgfa, Pcyox1, C87436, Gm43999, Uroc1, Edem1, Brpf1, Gm43935, Cidec, Creld1, Vhl, Mkrn2, Gm44260, A2m, Clstn3, ENSMUSG00000030337,
Tigar, Itfg2, Pzp2, Smim10l1, Fam234b, Slco1a1, Fgfr1op2, Ints13, Stk38l, Ppfibp1, Tfpt, Prpf31, Rdh13, Slc27a5, Sult2a8, Sympk, Ppp1r13l, Cyp2f2, Ltbp4, Zfp607a, Gm44710, Zfp146, Gm5113, ENSMUSG00000109049, Prodh2,
Hspb6, Mir9769, Tmem147, Tmem147os, Lsr, Fam187b, Cebpg, ENSMUSG00000108333, Cebpa, Gm45091, Zfp976, Slc6a16, Herc2, Gm34121, Gm27252, Akap13, Det1, ENSMUSG00000108791, Ticrr, Pex11a, Wdr93, Gm44967, Mesd, Gm49493, ENSMUSG00000109341,
Tmem135, Gm44995, Eed, E230029C05Rik, Ints4, Rnf169, Taf10, Stk33, 1700095J03Rik, Gm23100, Rras2, ENSMUSG00000030664, Knop1, Iqck, Slc68a2, Cdr2, ENSMUSG00000053081, Usp31, Atxn2l, Nupr1, Zfp771, Setd1a, Plekha1, ENSMUSG00000086108, Zranb1,
Lrrc27, Stk32c, Gm45328, Urah, Sirt3, Psmd13, Ifitm2, Gm45717, Rnh1, Snora52, Gm45416, Tollip, Ins2, Cdkn1c, Nap1l4, Abhd13, Lig4, Gm32540, ENSMUSG00000109291, Cars2, Ing1, Ankrd10, Mir7238, Polb, Gpat4,
ENSMUSG00000103925, Hgsnat, Erlin2, Rnf122, Snord13, Mak16, Gtf2e2, ENSMUSG00000049476, Dctn6, Leprotl1, ENSMUSG00000109773, Mfhas1, Gm45255, Irf2, Gm16675, Ing2, ENSMUSG00000074357, Fbxo8, Cep44, Nek1, Psd3, Ndufa13, Tm6sf2, Ssbp4, Gm45546,
Jund, Pde4c, Map1s, Bst2, Zfp709, Tmem38a, Smim7, Slc10a7, Rbmxl1, Elmod2, Il27ra, Calr, ENSMUSG00000087685, Farsa, Mast1, Get3, Tnpo2, Zfp791, Cyld, Gm45643, Ces1f, Pllp, Nae1, Ca7, Nfatc3,
Smpd3, Psmd7, Ist1, Exosc6, ENSMUSG00000110494, Usp10, ENSMUSG00000092329, Galnt2, Sprtn, Exoc8, Coa6, Itgb1, Gm45494, Fam76b, Shfl, Mrpl4, Qtrt1, Gm16853, Tmed1, Yipf2, Timm29, Ccdc159, Tmem205, Septin7, Eepd1,
Nfrkb, ENSMUSG00000111771, Hinfp, Atp5mg, Tmprss4, Pcsk7, Rnf214, Sik3, Apoc3, Zbtb16, Pih1d2, Nkapd1, Pou2af2, Fdx1, Gm47175, Snupn, Sin3a, Man2c1, Man2c1os, Cyp1a2, Arih1, ENSMUSG00000111147, Smad6, Dennd4a, Usp3,
Aph1b, Vps13c, Ice2, Gm20649, ENSMUSG00000065037, C920006O11Rik, Myo6, Plscr1, Tfdp2, Cep70, Cep63, Anapc13, Ppm1m, Twf2, Cish, Tusc2, Hyal2, Gm9917, Sema3b, Mst1r, Uba7, Gmppb, Dag1, Cspg5, Cmtm6,
Cmtm8, Azi2, Golga4, Ctdspl, Gm2415, Vill, 5830454E08Rik, Gm39460, Gm47136, Tcaim, Tmem42, Gm9856, Gm49323, Limd1, Sacm1l, Lztfl1, Elk1, Tmem185a, Vma21, F8a, Emd, Fam90a1b, Apoo, Eda2r, ENSMUSG00000099126,
Uprt, Chmp1b2, Tent5d, Trmt2b, Gla, Hnrnph2, Pfkfb1, Shroom2, Sat1, Mbtps2, Eif1ax, Rbbp7, Fancb, Mospd2, Gm37329, Vcpip1, Gm39590, Arfgef1, Stau2, Pkhd1, Tram2, Bag2, Imp4, Vma22, Arid5a,
Cnnm4, Sema4c, Unc50, Coa5, Eif5b, Rpl31, AI597479, Ercc5, Wdr75, Gm18303, Slc40a1, Gm29453, Gm28323, Stat1, Ccdc150, Mpp4, Wdr12, Fastkd2, Mdh1b, Creb1, Kansl1l, Lancl1, ENSMUSG00000099707, ENSMUSG00000093843, Rpl37a,
Gm29358, Zfp142, Bcs1l, Ttll4, Mogat1, ENSMUSG00000090486, Wdfy1, ENSMUSG00000104497, Gm15370, Ugt1a5, Ugt1a1, Scly, Bcl2, Nifk, Gm28466, Ptpn4, Gpr39, Nckap5, Zranb3, R3hdm1, C4bp, Gm28856, Pigr, Dyrk3, Srgap2,
Fam72a, Slc60a1, Gm28040, Golt1a, Kiss1, Rabif, Arl8a, Gm37101, Nek7, Swt1, Trmt1l, Tsen15, Rnasel, Gm9530, Cenpl, Dars2, F5, Tiprl, Dcaf6, Tada1, ENSMUSG00000088246, Rxrg, Nr1i3, Igsf9, Slamf8,
Grem2, Opn3, Chml, Hnrnpu, Cdc42bpa, Gm31728, Nvl, Cnih4, Wdr26, Mia3, Dusp10, 1700056E22Rik, Mir1981, Gm37272, Rrp15, ENSMUSG00000097784, Esrrg, Gm28172, Vash2, Atf3, Pacc1, ENSMUSG00000103114, Plxna2, Gm38036, Gm37887,
ENSMUSG00000099208, Esr1, Katna1, Zc3h12d, Rab32, Plagl1, Hivep2, Perp, 4930405J17Rik, Pde7b, Myb, Gm48386, Raet1e, H60b, Tbpl1, LOC139637970, Gm23130, Slc18b1, Hddc2, Gtf3c6, ENSMUSG00000065870, Snord3a, Smpd2, Ppil6, Mtres1,
Prdm1, Dcbld1, Gm47580, Smpdl3a, Pla2g12b, Micu1, Dnajb12, Psap, D830039M14Rik, ENSMUSG00000112058, Hk1, Hk1os, Herc4, ENSMUSG00000045391, Egr2, ENSMUSG00000112793, Tfam, Ube2d1, Gucd1, Smarcb1, Ftcd, Pttg1ip, Pwwp3a, ENSMUSG00000089228, Mob3a,
Izumo4, Lmnb2, Sgta, Dapk3, Gm16104, Ncln, Tle2, Gm15917, Gm10778, Zfp938, Nfyb, ENSMUSG00000112326, Ttc41, Igf1, Utp20, Gas2l3, Tmpo, Cdk17, Gm33543, ENSMUSG00000112082, Gm34983, Slc6a15, Trhde, ENSMUSG00000084865, Rab21,
ENSMUSG00000112301, Cnot2, Gm31593, Rap1b, Dyrk2, Cand1, Helb, ENSMUSG00000112716, ENSMUSG00000112539, Gm35865, Gm36041, Ppm1h, Mir8104, Slc16a7, Mettl1, Eef1akmt3, Marchf9, Os9, B4galnt1, Zbtb39, Rdh1, Rdh16f1, Rdh16, Baz2a, Cnpy2,
Cs, Zc3h10, Rpl41, Erbb3, Gm26876, Rab5b, Cdk2, Mmp19, Ormdl2, Sarnp, Cd63, Slc35e4, Gm11955, Nf2, Thoc5, Mrps24, Ykt6, Igfbp3, ENSMUSG00000085091, Spred2, Rab1a, Cct4, Usp34, Ahsa2, 1700030C12Rik,
Gm47279, Pus10, Pex13, ENSMUSG00000032985, Pnpt1, Prorsd1, ENSMUSG00000085165, Fbxw11, Rars1, Wwc1, Pwwp2a, Med7, Rack1, Trim7, Irgm1, ENSMUSG00000082116, Gm26542, Clk4, Msantd5l, Rmnd5b, Skp1, Tcf7, Gm2a, Sap30l, 2010001A14Rik,
Gm12247, Rasd1, B9d1, ENSMUSG00000060808, Elac2, Myh10, Borcs6, ENSMUSG00000072809, Vamp2, Kcnab3, Fxr2, Mpdu1, Mir1934, 2810408A11Rik, Neurl4, Gps2, Ctdnep1, Elp5, ENSMUSG00000105100, Phf23, Slc16a13, Pelp1, Spag7, Derl2, Mis12,
ENSMUSG00000084599, Ggt6, Ctns, Shpk, ENSMUSG00000084224, Serpinf2, Inpp5k, Vps53, Tlcd3a, Nufip2, Rpl23a, ENSMUSG00000065676, Ift20, Tnfaip1, Nlk, Ccnq, Gm44787, Rab11fip4, ENSMUSG00000084969, Rhot1, Myo1d, Tmem98, Ap2b1, Mmp28, Ddx52,
Dusp14, Mmd, Xylt2, Gm11542, Nfe2l1, ENSMUSG00000085586, ENSMUSG00000093004, Mllt6, Pcgf2, Rpl19, Fbxl20, Psmd3, ENSMUSG00000085955, Nr1d1, Wipf2, Smarce1, Acly, Ezh1, Ramp2, Ifi35, Mpp3, Hdac5, Mir8101, Gjc1, Arhgap27,
Plekhm1, Gosr2, C130046K22Rik, Nsf, Mapt, Map3k3, Tcam1, Ern1, Snord104, Gm22711, ENSMUSG00000105884, Tex2, Polg2, Apoh, Abca8a, ENSMUSG00000085985, Slc39a11, Fdxr, Mir3968, Trim47, Fbf1, Ubald2, Snhg20, ENSMUSG00000088529, Mir6516,
ENSMUSG00000085434, Socs3, Rptoros, Aatk, Oxld1, Ccdc137, Alyref, Anapc11, Npb, Notum, ENSMUSG00000053613, Sectm1b, Gm48633, Rhob, Pum2, Gm49326, Asap2, Cpsf3, ENSMUSG00000062352, Adam17, Gm49586, Cmpk2, Gm31508, Cbll1, Gm29541,
Prkar2b, Ccdc71l, Gm19056, Gm18622, F730043M19Rik, Sptssa, Ppp2r3c, Prorp, Ttc6, Gemin2, Rpl21-ps3, Klhl28, Togaram1, Rps29, ENSMUSG00000099021, ENSMUSG00000105788, ENSMUSG00000106279, Dact1, Trmt5, Slc38a6, Vti1b, Zfp36l1, ENSMUSG00000112545, 1700052I22Rik, Srsf5,
ENSMUSG00000112880, Med6, Gm48242, Dpf3, Dcaf4, Acot6, Dlst, Tgfb3, Gm48008, Ahsa1, Vipas39, ENSMUSG00000106561, Spata7, Gm26839, Tc2n, Btbd7, Ddx24, Serpina3k, Mir345, Dlk1, Tmem179, Cdca7l, Klf6, Gm8725, Heatr1,
Ero1b, Lyst, Ggps1, Arid4b, Pou6f2, Elmo1, H2ac13, H2bc13, ENSMUSG00000105014, H3c8, ENSMUSG00000105109, H2bc8, H2ac8, ENSMUSG00000104771, H1f4, H2bc4, H2ac6, ENSMUSG00000104997, H4c2, ENSMUSG00000075029, Gm23340, Cmah, Gm53019, Cdkal1, Uqcrfs1,
Gmds, ENSMUSG00000113965, Serpinb9, Fars2, Lyrm4, ENSMUSG00000100932, ENSMUSG00000114732, Bloc1s5, Gm47400, Gm47348, Pak1ip1, A730081D07Rik, Gm47781, Ptpdc1, ENSMUSG00000113737, Rab24, Macroh2a1, Fbxl21, Gas1, Gm48488, ENSMUSG00000114452, ENSMUSG00000113257, Ptch1, Zfp455, Ice1,
Slc9a3, Pdcd6, Ell2, ENSMUSG00000114125, Adgrv1, Mef2c, ENSMUSG00000089940, Tmem167, Xrcc4, Rps23, Acot12, 4833422C13Rik, Fam151b, ENSMUSG00000114055, Ap3b1, Gm9776, Aggf1, Gm48730, Iqgap2, Polk, Cert1, Gm48133, Gm5086, Kdg4, Pde4d,
Gm15288, Gm15324, Ankrd55, Gm47464, ENSMUSG00000093072, Mocs2, Gm10734, Itga1, Gm49395, Mrps30, ENSMUSG00000097411, 4833420G17Rik, Oxsm, Gm47794, Gm48312, ENSMUSG00000084722, ENSMUSG00000105635, Vcl, Samd8, Gm26660, Zmiz1, Gm47920, Gm47921, Arf4, ENSMUSG00000090861,
Mir6947, Psmc6, Fermt2, Gm37257, Gch1, Mapk1ip1l, ENSMUSG00000114977, Ktn1, ENSMUSG00000021846, Mettl17, Or5au1, Tox4, Rab2b, Mettl3, Prmt5, 4931414P19Rik, Ngdn, Jph4, Emc9, Rnf31, Psme2, Sdr39u1, ENSMUSG00000086486, Il17d, Micu2,
ENSMUSG00000097303, Mipep, Mipepos, ENSMUSG00000102151, Ctsb, Clu, Adra1a, Ppp3cc, Tpt1, Gm4285, Tsc22d1, Kbtbd7, ENSMUSG00000115821, Obi1, Gpc6, Dnajc3, Stk24, Dab2, Nadk2, Lmbrd2, Skp2, Sub1, Zfr, Gm48996, ENSMUSG00000115161,
Ankrd33b, Cmbl, Fbxo43, Rnf19a, Ankrd46, ENSMUSG00000084562, Eny2, Nudcd1, Med30, Deptor, Sntb1, Zhx2, Derl1, Sack1a, ENSMUSG00000097493, Myc, Phf20l1, Trappc9, Arc, Ly6d, Ly6g2, Zfp707, ENSMUSG00000116120, Mapk15, Smpd5,
Oplah, Cyc1, Sharpin, Maf1, Cpsf1, Slc39a4, Ppp1r16a, Lrrc24, Arhgap39, Commd5, Rpl8, Gm22107, Myh9, Cimip4, Gm49481, Mpst, Tmprss6, Gm36738, Gga1, ENSMUSG00000116287, Micall1, Csnk1e, 8430426J06Rik, Slc25a17, L3mbtl2,
Gm49502, Cyp2d10, ENSMUSG00000098722, Gm19267, Cyp2d40, Cyp2d26, Gm29019, Cyb5r3, Gm49463, Ttll12, Scube1, Samm50, Atxn10, Mirlet7c-2, Creld2, Alg12, Trabd, 1810021B22Rik, Chkb, ENSMUSG00000079242, Gm44502, Cpne8, ENSMUSG00000115952, Pced1b, Amigo2,
Rapgef3, Tmem106c, Ddx23, Rnd1, Prkag1, Gm49437, ENSMUSG00000116506, Troap, Gm34284, Spats2, Prpf40b, Cox14, Gm18890, Gm49495, Slc11a2, Tmdd1, Krt18, Spryd3, Rarg, Hoxc13, Zfp385a, ENSMUSG00000005983, Ift38, ENSMUSG00000103481, Trap1,
Tfap4, Vasn, Cdip1, Eef2kmt, Mettl22, Abat, Socs1, Tnp2, Rmi2, Txndc11, ENSMUSG00000076258, Zc3h7a, Mir193b, Parn, Pdxdc1, Nde1, Marf1, Mzt2, Cebpd, Spidr, Mapk1, Snap29, Pi4ka, Aifm3, Abcf3,
Gm15760, Camk2n2, Thpo, Map3k13, 1300002E11Rik, Tra2b, A230028O05Rik, Fam43a, Bdh1, Gm15743, Gm49728, Iqcb1, Eaf2, Nr1i2, Poglut1, Atp6v1a, Gm15638, Nectin3, Bbx, Alcam, Zbtb11, Nit2, ENSMUSG00000097876, Cldnd1, Pros1,
Gm49657, Usp25, ENSMUSG00000102344, Cxadr, Ncam2, Gm49704, Synj1, Ifnar1, Ifngr2, Cbr3, Morc3, ENSMUSG00000116927, ENSMUSG00000023795, Tfb1m, 1700102H20Rik, Arid1b, Tmem181a, Pde10a, Agpat4, Gm24794, Mrpl18, Tcp1, Wdr27, 1600012H06Rik, Psmb1,
Rgmb, Zfp960, Gm6712, Lnpep, Zfp943, Zfp942, Gm7072, Zfp946, Casp16, Hcfc1r1, Thoc6, Gm53023, Pkmyt1, Atp6v0c, ENSMUSG00000085185, Ntn3, Rnps1, D330041H03Rik, Mlst8, Tsc2, Nthl1, Rps2, Snora64, Snora78, ENSMUSG00000090101,
Mapk8ip3, Unkl, Tsr3, Gnptg, Sox8, Cerox1, Metrn, Gm50367, Wdr90, Rab40c, Rab11fip3, Axin1, Atp6v0e, Lemd2, Smim29, ENSMUSG00000116884, Fance, Pxt1, Stk38, ENSMUSG00000067575, Gm36199, Cmtr1, Tff3, Hsf2bp, Rrp1b,
Wiz, Cyp4f17, Cyp4f41-ps, Zfp472, ENSMUSG00000092602, Zbtb22, Tapbp, Gm19412, Rgl2, H2-K1, Psmb8, Agpat1, Cyp21a2-ps, C4a, Dxo, Whr1, Mir6972, Lsm2, ENSMUSG00000073415, Atp6v1g2, Nfkbil1, Gm22589, H2-Q4, ENSMUSG00000079505, Ier3,
Atat1, H2-T13, 2410017I17Rik, H2-T7, ENSMUSG00000092457, Rpp21, ENSMUSG00000090556, Mrpl14, Tmem63b, ENSMUSG00000117269, Slc22a7, Mrpl2, Klc4, Cul7, Rrp36, Frs3, Gm21981, Hdgfl2, Khsrp, Mir6978, ENSMUSG00000073374, Smchd1, Dpy30, Cyp1b1, ENSMUSG00000117518,
Hnrnpll, Sos1, Haao, ENSMUSG00000117393, Rhoq, Fbxo11, Crem, Gm6225, ENSMUSG00000103138, Abhd3, 4930563E18Rik, Gm49970, Dsg2, Garem1, Asxl3, Dtna, Gm23207, Zfp24, Rprd1a, Proc, Gm5969, Epb41l4aos, Gm23639, Egr1, Ctnna1,
Ecscr, ENSMUSG00000100320, Sra1, Cd63-ps, AC163347.1, Rbm22, Oacyl, Mppe1, Ptpn2, Elac1, A330094K24Rik, Adnp2, Atp9b, Zfp516, Kmt5b, Ndufv1, Clcf1, ENSMUSG00000117873, Ssh3, A930001C03Rik, Mrpl11, B4gat1, Gm50388, Cfl1, Tm7sf2,
Mir192, Mir194-2, Cdc42bpg, Rcor2, Spindoc, ENSMUSG00000099923, Rtn3, 9830166K06Rik, Tmem223, B3gat3, Vps37c, ENSMUSG00000086213, Gm4952, Tle4, Rfk, C330002G04Rik, Mamdc2, Zng1, D930032P07Rik, Ermp1, Uhrf2, Gldc, Papss2, Mir107, Gm25611,
A830019P07Rik, ENSMUSG00000117990, Gm47773, Tnks2, Fgfbp3, Tbc1d12, Cyp2c39, Cyp2c68, Sorbs1, Ccnj, R3hcc1l, Loxl4, Entpd7, Cutc, Cox15, Bloc1s2, Gm50337, Btrc, ENSMUSG00000114673, Fbxw4, Npm3, Gm15491, Slc68a1, Trim8, Stn1,
1700054A03Rik, Smndc1, ENSMUSG00000117768, Dusp5, Acsl5, Gm22271, Dclre1a, Nhlrc2, Ccdc186, Vwa2, Gm50285, Mir5623, Sfxn4, Prdx3, Phyh, Nudt5, Cdc123, Gm37851, Ankrd16, Fbh1, ENSMUSG00000086340, Gm24670, Dph7, Noxa1, Man1b1,
Phpt1, Ubac1, Gpsm1, Notch1, Cacfd1, Adamtsl2, Brd3os, Gm25541, Gm13421, Rxra, Cfap77, Setx, Sptan1, Zer1, Miga2, Tor1b, Fubp3, Pomt1, ENSMUSG00000086216, Lcn2, Slc25a25, Naif1, Gm37169, Zbtb34, Mapkap1,
Fbxw2, Psmd5, AI182371, Zbtb6, Mir5128, Gm13556, Rnd3, Rbm43, Arl5a, A430018G15Rik, Gm13580, Gm13582, Stk39, Dlx2, ENSMUSG00000086231, Lnpk, ENSMUSG00000087205, Mtx2, ENSMUSG00000089015, Prkra, Ccdc141, Zfp385b, Cwc22, Gm24461, Rtn4rl2,
Ssrp1, P2rx3, F2, Dgkz, ENSMUSG00000075020, 2810002D19Rik, Cat, Lmo2, Fbxo3, 4931422A03Rik, Cd59b, Arl14ep, Katnbl1, Gpr176, Snap23, Cdan1, Mageb3, B2m, Sqor, Sema6d, Gabpb1, ENSMUSG00000098024, ENSMUSG00000109931, Chchd5, Cpxm1,
Ubox5, Fastkd5, Ap5s1, Pank2, Rnf24, Tmx4, Mkks, Slx4ip, Gm56450, Jag1, Rrbp1, Fkbp1a, ENSMUSG00000087433, Fam110a, Ahcy, Trp53inp2, Cep250, Nfs1, Romo1, Lbp, Tox2, Serinc3, 0610039K10Rik, Wfdc12, Wfdc2,
Acot8, Zswim3, Pcif1, Rnf114, ENSMUSG00000085914, Gm20431, Peds1, Cebpb, Mocs3, Dpm1, ENSMUSG00000093752, Gm20490, Pck1, Ctsz, Atp5f1e, Gm14325, Mtg2, Mir3091, Srms, Uckl1, Tcea2, Myt1, Pcmtd2, 2700069I18Rik, Pex2,
Il7, Gm16685, Fabp12, Impa1, Cp, Fndc3b, Mynn, Atp11b, Acad9, Fgf2, D3Ertd751e, Sclt1, Tm4sf4, Gm43098, Tsc22d2, Arhgef26, Trim59, Kpna4, Gm37685, Gm37256, Rapgef2, 6430573P05Rik, Fga, ENSMUSG00000074513, Mab21l2,
Arhgef11, ENSMUSG00000093230, Arhgef2, ENSMUSG00000093390, Khdc4, Gm43714, Msto1, Rusc1, Krtcap2, Trim46, Cks1b, Shc1, Jtb, C2cd4d, Rorc, Mrpl9, Oaz3, ENSMUSG00000084846, Pip5k1a, Cdc42se1, Mllt11, Ensa, Mcl1, Sf3b4, ENSMUSG00000097204,
H2ac19, Gm20632, ENSMUSG00000106587, Gm20633, Pex11b, Gm42957, Gphr, Gja5, Gm43073, Gm42819, Igsf3, Trim33, Gm43387, Phtf1, Phtf1os, Magi3, Ahcyl1, Gstm2, Gnai3, Tmem167b, Taf13, Clcc1, Eeig2, Rnpc3, Palmd,
Alg14, Gm43569, Gm43568, Arln, 4933405D12Rik, Enpep, Casp6, Sec24b, Rpl34, Gm42997, Bdh2, Lamtor3, Gm43689, Gm16559, Gm43724, Gtf2b, Gm24457, Bcl10, Ssx2ip, ENSMUSG00000106515, Gm43362, Lrrc40, Fam110b, Gm37386, ENSMUSG00000081884,
Pip4p2, Necab1, Rmdn1, ENSMUSG00000086071, Bach2os, Casp8ap2, Slc35a1, Rigi, Smu1, B4galt1, Bag1, Chmp5, Nol6, Tesk1, ENSMUSG00000087142, Hint2, Reck, Zcchc7, Frmpd1, ENSMUSG00000088892, Xpa, Nans, Trim14, Gm16731, Zfp189,
Mrpl50, Nipsnap3b, Ptpn3, D630039A03Rik, Txn1, Hdhd3, Pole3, 4933430I17Rik, Rgs3, Col27a1, Trim32, Dmac1, Gm11266, ENSMUSG00000054351, Gm49890, Mtap, Cdkn2a, Jun, Cyp2j6, Gm12793, Pde4b, Fyb2, Acot11, Tut4, Orc1,
Prpf38a, Eps15, Ttc39a, Ttc39aos1, Pdzk1ip1, Plk3, Snord38a, Slc6a9, St3gal3, Hivep3, Cited4, Hpcal4, Dnali1, Mnmip1, Adprs, 5730409E04Rik, Sfpq, Dlgap3, Zscan20, Azin2, Zbtb8a, Hdac1, ENSMUSG00000073753, Adgrb2, Ptpru,
Srsf4, Trnau1ap, Snora73a, Snhg3, Phactr4, Wasf2, Gpr3, Nudc, Gpatch3, Gpn2, Rps6ka1, Paqr7, Srsf10, Zfp46, Pink1, ENSMUSG00000098364, Ubxn10, Akr7a5, Slc66a1, Klhdc7a, Mir2139, Gm13031, Crocc, Szrd1, Arhgef19,
ENSMUSG00000085395, Zbtb17, Ddi2, Mad2l2, Fbxo44, Fbxo2, Pex14, Ube4b, Gpr157, Gm13091, Zbtb48, Tnfrsf14, Fndc10, Vwa1, Ccnl2, Ube2j2, Agrn, AW011738, Gtpbp10, Gm43478, Dbf4, Slc25a40, Dmtf1, Elapor2, Gm15734,
ENSMUSG00000088359, Gm43566, ENSMUSG00000086769, Nub1, Kmt2c, Dnajb6, ENSMUSG00000053121, Garem2, 3110082J24Rik, Cenpa, Gm43808, Abhd1, Mpv17, Nrbp1, Gm9970, Fam53a, ENSMUSG00000097271, Tmem129, Tacc3, Poln, Haus3, Acox3, Grpel1, 2210406O10Rik, Mrfap1,
Rab28, Smim20, Klb, 9130230L23Rik, Rbm47, Tmem33, Gm40314, Nipal1, ENSMUSG00000107272, Gm15981, ENSMUSG00000107061, Tmem165, Clock, Gm7467, Cenpc1, ENSMUSG00000106282, Ugt2b1, Ugt2b35, Utp3, Gc, Cdkl2, G3bp2, Shroom3, ENSMUSG00000089809, Gm17092,
2310034O05Rik, Mrps18c, Helq, Gm43511, Abraxas1, Gm43514, Arhgap24, Aff1, Hsd17b11, Pkd2, Gm43302, Gbp6, Gm26519, Lrrc8b, Zfp326, Pigg, Gm43081, Dgkq, A430073D23Rik, Plcxd1, Pgam5, Fbrsl1, Gm42596, Galnt9, ENSMUSG00000104576,
Gm42161, Gm43094, Alkbh2, Unc119b, ENSMUSG00000081282, Gcn1, Bicdl1, Taok3, Naa25, Gm43571, ENSMUSG00000105795, Gm15842, Gm43409, Cdk2ap1, Ddx55, Scarb1, Ubc, Gm10382, ENSMUSG00000098350, ENSMUSG00000086916, Cct6a, Sumf2, Tmem248, Gm6598, Sbds,
Tyw1, Gm42626, Castor2, Gm15627, Baz1b, Pom121, Srrt, Pop7, 9130604C24Rik, Tfr2, Nyap1, Zcwpw1, Gm42424, Psmg3, Gm26938, Chst12, ENSMUSG00000084934, Fam220a, Smim10l3, Eif2ak1, Gm42431, Cyp3a25, Rnf6, Rasl11a, Mtus2,
Slc7a1, Uspl1, Mm2pr, Tfpi2, Pon1, Pdk4, Gm27018, ENSMUSG00000097669, Gm8428, Smim30, 1110019D14Rik, ENSMUSG00000098525, Fam3c, Aass, Fezf1, Wasl, Tmem229a, Gcc1, Arf5, Rbm28, Impdh1, Calu, Zc3hc1, 2210408F21Rik, Gm7463,
Atp6v0a4, Zc3hav1l, Zc3hav1, Mir7670, Tbxas1, Mrps33, Cul1, ENSMUSG00000052241, Zfp282, Zfp862-ps, Tmem176a, Tmem176b, Gm24230, Crhr2, Herc6, Chmp3, ENSMUSG00000107406, ENSMUSG00000108344, Retsat, Elmod3, Tcf7l1, Gm15864, B230319C09Rik, Spr-ps1, Alms1,
Dusp11, 4930553P18Rik, Snrpg, Gm28719, Gkn3, Hmces, Gm26636, Rpn1, Ruvbl1, Gm44170, Abtb1, Gm15612, Plxna1, Cfap100, Aldh1l1, Tmf1, Foxp1, Rpl36-ps12, Itpr1, Bhlhe40, 0610040F04Rik, Srgap3, Gm44081, Thumpd3, Gm43868,
Ogg1, Gm15492, Gm43928, Gm43912, Gm44206, Mbd4, Ift122, Plxnd1, Zfand4, Gm44103, Csgalnact2, Zfp9, Lrtm2, Hdhd5, Gm44124, Gm15856, M6pr, Apobec1, Pex5, C1s1, Lpcat3, Mlf2, Ccnd2, 9330179D12Rik, Foxm1,
Rhno1, ENSMUSG00000107946, Clec2d, Gabarapl1, ENSMUSG00000097675, Gpr19, 2810454H06Rik, Ddx47, Pde6h, Slc15a5, Mgst1, Gm44013, Gm30784, Slco1a5, Gys2, Etfrf1, Dnai7, Itpr2, Mrps35, Pthlh, Ccdc91, ENSMUSG00000072660, Nlrp12, Myadm, Leng1,
Gm15929, Isoc2b, Zfp865, Zscan18, Zfp110, Chmp2a, Kptn, Dmwd, Gemin7, Zfp94, Xrcc1, Rabac1, Mir7048, Coq8b, Sptbn4, Zfp607b, Zfp59, Zfp27, Mir7668, Zfp383, E130208F15Rik, Lin37, Psenen, U2af1l4, Gm49396,
Gpi1, Lsm14a, ENSMUSG00000086184, ENSMUSG00000108732, Gm12781, Rhpn2, Gm33989, Zfp715, Gm44816, Klk1b4, Kcnc3, ENSMUSG00000109491, Tbc1d17, Ap2a1, Scaf1, Prr12, Pih1d1, Aldh16a1, Tulp2, Gm45808, ENSMUSG00000109632, Rasip1, Odad1, ENSMUSG00000087298, Zdhhc13,
Nav2, Gas2, Nipa2, ENSMUSG00000087178, E030018B13Rik, Mtmr10, Gm45212, Synm, Gm45102, Mesp1, Arpin, Prc1, Unc45a, Fes, Crtc3, Zfp592, Gm44899, Whamm, Stard5, Gm16638, Abhd17c, ENSMUSG00000097016, Arnt2, Zfand6, 2610206C17Rik,
Gm44996, Gm45222, Pcf11, Thrsp, Capn5, ENSMUSG00000097749, Gm45187, Arrb1, Tpbgl, ENSMUSG00000097974, Pold3, Ppme1, C2cd3, Clpb, Anapc15, Rhog, Trim3, Dnhd1, Mrpl17, Tmem41b, Rnf141, Parva, Copb1, Cyp2r1, Sox6,
Plekha7, Arl6ip1, Coq7, Acsm1, Mosmo, ENSMUSG00000097343, Arhgap17, Kdm8, Sgf29, 2510046G10Rik, Aldoa, Gm57854, Taok2, Zfp764l1, Rnf40, Cfap119, Fbxl19, Stx4a, Sec23ip, Gm44672, ENSMUSG00000109225, Btbd16, Pstk, Oat, Fgfr2,
Ctbp2, Mki67, Ppp2r2d, Mapk1ip1, Gm9358, Pwwp2b, Msx3, Fuom, Sigirr, Cdhr5, Cend1, Cd81, R74862, Tssc4, Pex11g, Trappc5, Gm45231, Timm44, ENSMUSG00000087876, Slc10a2, Efnb2, ENSMUSG00000040467, Arglu1, Mir7654, B930025P03Rik,
4833411C07Rik, Arhgef7, Proz, Fbxo25, Cln8, Kbtbd11, ENSMUSG00000095766, ENSMUSG00000097042, Plpp5, Gm45411, Thap1, Zfp703, Nrg1, Ubxn8, ENSMUSG00000097442, Dusp4, Eri1, Fgl1, Casp3, Primpol, ENSMUSG00000100706, Atp6v1b2, Slc18a1, Zfp964, Hapln4,
Nr2c2ap, Borcs8, Rfxank, ENSMUSG00000079033, Klhl26, Rex1bd, Isyna1, Myo9b, Haus8, Babam1, Ushbp1, Mvb12a, Fam32a, Mir7068, Large1, Hmgxb4, Lsm6, Dnajb1, Brme1, Cc2d1a, Zswim4, Siah1a, ENSMUSG00000074178, Gm45640, ENSMUSG00000110216,
Herpud1, Gm31036, Csnk2a2, Setd6, Cnot1, 4930513N10Rik, ENSMUSG00000110661, ENSMUSG00000089748, Ces2g, ENSMUSG00000110479, Phaf1, Agrp, Gm5914, Gfod2, Slc7a6, Vps4a, Gm16208, Terf2, Mir7075, ENSMUSG00000102271, Nfat5, Hp, Zfp612, Mtss2, Ddx19b,
Mlkl, Fa2h, Wdr59, Znrf1, Wwox, Gm45733, Bco1, Gm20694, Gan, Cmip, Sdr42e1, Mbtps1, Gm45747, Zfp469, Zfpm1, Cyba, Spg7, Cpne7, Rhou, Pgbd5, Fam89a, Gm32856, Gm10715, Birc3, Mre11a,
Ankrd49, Panx1, Gm7769, Pin1, S1pr2, Icam4, Rab3d, Plppr2, Bmper, Vps26b, Ncapd3, Tmem45b, Stt3a, Gm26787, Sorl1, Arhgef12, A030010E16Rik, H2ax, ENSMUSG00000105072, Gm48853, Rps25, Trappc4, Gm47204, Treh, ENSMUSG00000111082,
Ube4a, Mpzl2, Sidt2, Bud13, Arhgap20, ENSMUSG00000099213, Ddx10, Skic8, Gm47886, Rcn2, Snx33, Ppcdc, Cplx3, Edc3, Cd276, ENSMUSG00000103486, Uaca, Dis3l, Igdcc4, Rps27l, Tpm1, Gtf2a2, Adam10, Lipc, Zfp280d,
Gm27253, Rsl24d1, Gm16551, Lysmd2, Cilk1, Slc17a5, Senp6, Gm27216, Gm38230, Cyb5r4, Cep162, Nt5e, Ctsh, Tbc1d2b, Rasa2, Faim, Gm38327, Slco2a1, Trf, Nphp3, Gm33054, Col6a6, ENSMUSG00000102300, Hyal1, Hyal3,
Naa80, Gnai2, Sema3f, Inka1, Amigo3, Apeh, Trex1, Ccdc51, Tma7, Plxnb1, Elp6, Gm43814, Ccrl2, Lrrfip2, Ubp1, Acaa1b, Myrip, Cyp8b1, Usp27x, Gm14379, Tfe3, Atp6ap2, Med14, Gm14634, Usp9x,
Ddx3x, Kdm6a, Il13ra1, Akap17b, Slc25a5, Stag2, Gm37564, Bcorl1, Zfp280c, Hprt1, ENSMUSG00000080555, Fmr1, ENSMUSG00000098736, Mtm1, Dusp9, Irak1, Mir718, Mir5132, Plxna3, Klhl15, Maged1, Eda, Foxo4, Med12, ENSMUSG00000084142,
Magee1, Diaph2, Timm8a1, Ripply1, Nxt2, Ammecr1, Vcf2, Map3k15, Rai2, Ap1s2, Gm15261, Hccs, Gm15246
